persistence
Homo sapiens, Harmonizome dataset GeneRIF Biological Term Annotations

Set type: biological term
Association: gene-biological term associations from literature-supported statements describing functions of genes
Measurement: association by literature curation

Genes (175):
CHRNA5, IL21, MYC, RAD51, TSLP, CD40, BMPR1A, CCN1, MCL1, EPAS1, TOP2A, CDK1, PCNA, EDN1, PDPN, MBL2, CD274, IFNA1, CDC42, CXCL8, IGF1, HIF1A, HLA-G, ARRB2, BRAF,
CNTROB, TGFB1, TP53, CD28, IL6, HMOX1, CDK2, TNNI3, FGFR4, TSHR, SCGB1A1, HLA-DQB1, HBG1, SLC22A1, CSNK2A1, IL21R, ST8SIA4, KLF4, DCTN1, SLC6A4, CXCL10, NUMBL, MAG, HLA-DRB1, PARP1,
LCT, HAVCR1, EGF, FGF23, CD40LG, KMT2A, TLR3, CFTR, CCL2, CCR5, MAP4K1, TNF, MOG, ETV6, TGFBR3, CYP27B1, KIR3DL1, KLF1, CD86, IL32, C1QBP, ERCC6L, FN1, IL23A, RELA,
IL4, PPARD, MIR17HG, MYPN, ERCC2, BMI1, IL10, MLH3, NGFR, IL18, PTH1R, NCAM1, EN2, HLA-DPA1, COL16A1, NPM1, SPRR1A, BST2, IL7, PTCH1, ATM, HAVCR2, PDCD1, IFNGR2, CASP3,
EPOR, RUNX1, IRF3, SERPINE1, FSCN2, RET, FHL2, EBAG9, SLC6A3, ABL1, HBG2, DEFA5, MIR30B, POLH, CTTN, MAP3K2, POU2F1, TM2D1, ACTA1, F2R, SERPINA1, CHRNB4, IL12B, S100A8, HBB,
NFKB2, ATR, DRD3, DMC1, FOXO3, TNFRSF11B, S100A9, STAT3, LORICRIN, TLR7, ADAMTS13, TNFRSF9, HTR2A, CYP3A7, PMAIP1, MAOA, B2M, CTLA4, TNFSF10, PRDX3, XDH, ZFP36, EGFR, WASF3, RPS19,
FCGR3A, KIR3DS1, VIM, CD44, DRD4, SP1, ERBB2, H2AX, CEACAM1, EDA, CPAP, SLC25A4, CAMK4, CHRNA3, IL12A, PRDX2, DRD2, GP6, TLR4, VHL, TPM1, MMP2, BDNF, HLA-DQA1, DNMT3A
